Gene set: PC(18:2(9Z,12Z)/22:1(13Z))
Species: Homo sapiens
Database: Harmonizome dataset HMDB Metabolites of Enzymes
Link: http://www.hmdb.ca/metabolites/HMDB08151
Set type: metabolite
Association: protein-metabolite associations by manual literature curation
Measurement: association by literature curation

Genes (77):
PTDSS1 PITPNM2 ATP8B4 ATP11A PLA2G4A PLA2G5 BDH1 PITPNA CLC PLA2G2E ATP8B1 PLA2G2C PITPNB PCYT1B APOA5 PLA2G10 ATP10A LCAT LYPLA1 LYPLA2 PLA2G6 ATP11B PLA2G2D ARFGAP1 PEBP4
PLCD3 PLA2G2F PITPNM1 PITPNM3 PCTP PLD1 PLSCR1 SCGB1A1 PLSCR3 ATP10B PLD2 PLA2G15 PLB1 PLA2G4D PLA2G12B MOGAT2 PLD4 PLSCR5 ATP8B3 PLD6 PLA2G4F ATP8B2 PLA2G3 PLA2G4B PLA2G4E
PLA2G2A PLA2G4C LPCAT1 LPCAT2 ABCB4 PCYT1A PLD3 CHPT1 PLSCR4 PEBP1 CHKA PLSCR2 SGMS2 PNPLA6 SGMS1 PEMT LPCAT3 PLTP CEPT1 ATP9A LRAT ATP10D ATP8A1 ATP8A2 PLA2G1B
ATP11C PLA2G12A
